Organism: Rattus norvegicus
Source: Alliance of Genome Resources disease annotations
Evidence codes: IEA electronic annotation

Associated genes (1):
- Ssr4 (signal sequence receptor subunit 4): implicated via orthology, IEA based on SSR4 (Hsa)

Disease: congenital disorder of glycosylation Iy
A congenital disorder of glycosylation I that is characterized by neurologic abnormalities (global developmental delay in language, social skills and fine and gross motor development, intellectual disability, hypotonia, microcephaly, seizures/epilepsy), facial dysmorphism (deep set eyes, large ears, hypoplastic vermillion of upper lip, large mouth with widely spaced teeth), feeding problems often due to chewing difficulties and aversion to food with certain textures, failure to thrive, gastrointestinal abnormalities (reflux or vomiting) and strabismus and has material basis in hemizygous mutation in the SSR4 gene on chromosome Xq28.
Identifier: DOID:0080574
Synonyms: CDG1Y; CDG IY; CDGIy; congenital disorder of glycosylation 1y; congenital disorder of glycosylation type 1Y; congenital disorder of glycosylation, type Iy
Parent terms: is a congenital disorder of glycosylation type I; is a X-linked recessive disease
